Relations of Homo sapiens GPBP1L1 in curated interaction databases, through Pathway Commons

GPBP1L1 interacts with ACAD11 (IntAct/BioGRID) [PMID 28514442, 33961781]; AMPD2 (IntAct/BioGRID) [PMID 28514442, 33961781]; AP1B1 (IntAct/BioGRID) [PMID 28514442, 33961781]; AP2A1 (IntAct/BioGRID) [PMID 28514442, 33961781]; AP2A2 (IntAct/BioGRID) [PMID 28514442, 33961781]; AP2M1 (IntAct/BioGRID) [PMID 28514442, 33961781]; AP2S1 (IntAct/BioGRID) [PMID 28514442, 33961781]; ARRB2 (BioGRID) [PMID 33961781]; CAPZB (BioGRID) [PMID 35271311]; CNOT1 (IntAct/BioGRID) [PMID 26496610, 28514442, 29395067, 33961781]; CNOT10 (IntAct/BioGRID) [PMID 28514442, 33961781]; CNOT11 (IntAct/BioGRID) [PMID 28514442, 32296183, 33961781]; CNOT2 (IntAct/BioGRID) [PMID 28514442, 29395067, 33961781]; CNOT3 (BioGRID) [PMID 33961781]; CNOT6L (IntAct/BioGRID) [PMID 28514442, 29395067, 33961781]; CNOT7 (BioGRID) [PMID 29395067, 33961781]; CNOT8 (IntAct/BioGRID) [PMID 28514442, 33961781]; CNOT9 (IntAct/BioGRID) [PMID 28514442, 29395067]; CPEB4 (BioGRID) [PMID 29395067]; CT45A5 (BioGRID) [PMID 33961781]; DCAF5 (IntAct/BioGRID) [PMID 28514442, 33961781]; DCAF7 (IntAct/BioGRID) [PMID 27173435]; DDX19B (BioGRID) [PMID 33961781]; ECD (IntAct/BioGRID) [PMID 28514442, 33961781]; EGLN3 (BioGRID) [PMID 26972000].
GPBP1L1 interacts with EIF3A (IntAct/BioGRID) [PMID 28514442, 33961781]; EIF3C (IntAct/BioGRID) [PMID 28514442]; EIF3E (IntAct/BioGRID/HPRD) [PMID 16189514, 28514442, 33961781]; EIF3H (IntAct/BioGRID) [PMID 28514442, 33961781]; EIF3M (IntAct/BioGRID) [PMID 28514442, 33961781]; ELAVL1 (BioGRID) [PMID 19322201]; EPB41L5 (IntAct/BioGRID) [PMID 28514442, 33961781]; ESR1 (IntAct/BioGRID) [PMID 31527615]; EWSR1 (IntAct/BioGRID/HPRD) [PMID 16189514]; FADS2 (IntAct/BioGRID) [PMID 30021884]; FGF11 (BioGRID) [PMID 33961781]; FGF12 (BioGRID) [PMID 33961781]; FOS (IntAct) [PMID 32814053]; GARRE1 (BioGRID) [PMID 29395067]; HDAC2 (BioGRID) [PMID 30737378]; IL3RA (BioGRID) [PMID 33961781]; KANSL2 (IntAct/BioGRID) [PMID 28514442, 33961781]; KCNE3 (BioGRID) [PMID 33961781]; LRRK1 (IntAct/BioGRID) [PMID 24947832, 29513927]; LRRK2 (IntAct) [PMID 24947832]; MAP10 (BioGRID) [PMID 33961781]; MCRS1 (IntAct/BioGRID) [PMID 28514442, 33961781]; METAP2 (IntAct/BioGRID) [PMID 28514442, 33961781]; MEX3B (BioGRID) [PMID 29395067]; MFHAS1 (IntAct/BioGRID) [PMID 29513927].
GPBP1L1 interacts with NANOS2 (IntAct/BioGRID) [PMID 28514442, 33961781]; NXF1 (BioGRID) [PMID 22658674]; PDCD2L (IntAct/BioGRID) [PMID 28514442, 33961781]; PIP4K2A (IntAct/BioGRID) [PMID 28514442, 33961781]; PIP4K2B (IntAct/BioGRID) [PMID 28514442, 33961781]; PIP4K2C (IntAct/BioGRID) [PMID 28514442, 33961781]; PLCD3 (IntAct/BioGRID) [PMID 28514442, 33961781]; PLEKHF2 (IntAct/BioGRID/HPRD) [PMID 16189514]; QRSL1 (IntAct/BioGRID) [PMID 28514442, 33961781]; RPS20 (BioGRID) [PMID 34079125]; SH3PXD2B (BioGRID) [PMID 33961781]; SNRNP200 (IntAct/BioGRID) [PMID 28514442]; SNRNP40 (BioGRID) [PMID 33961781]; SNRPF (IntAct/BioGRID) [PMID 28514442, 33961781]; SYT2 (BioGRID) [PMID 33961781]; TC2N (IntAct/BioGRID) [PMID 28514442, 33961781]; TNKS1BP1 (BioGRID) [PMID 33961781]; TNRC6A (BioGRID) [PMID 29395067]; TNRC6B (BioGRID) [PMID 29395067]; TNRC6C (BioGRID) [PMID 29395067]; TRIM25 (BioGRID) [PMID 29117863]; TSSC4 (IntAct/BioGRID) [PMID 28514442, 33961781]; UHMK1 (IntAct/BioGRID) [PMID 32707033]; UNK (BioGRID) [PMID 29395067]; UQCRC1 (IntAct) [PMID 32814053].
GPBP1L1 interacts with UTP6 (IntAct/BioGRID) [PMID 28514442, 33961781]; WDR48 (BioGRID) [PMID 33961781]; XPO1 (BioGRID) [PMID 26673895]; YWHAB (IntAct/BioGRID) [PMID 28514442, 33961781]; YWHAE (BioGRID) [PMID 35271311]; YWHAG (IntAct/BioGRID) [PMID 28514442, 33961781, 35271311]; YWHAH (IntAct/BioGRID) [PMID 28514442, 33961781]; YWHAZ (BioGRID) [PMID 35271311]; ZBTB1 (IntAct/BioGRID) [PMID 28514442, 33961781]; ZRANB1 (BioGRID) [PMID 35944360].